# anterograde dendritic transport (GO:0098937)

Organism: Mus musculus
Source: miEAA, GO Annotations indirect mature

microRNAs (2):
- mmu-miR-124-3p
- mmu-miR-15a-5p
